RP11-797A18.6
Homo sapiens, miEAA, NPInter mature

microRNAs (6):
hsa-miR-431-5p hsa-miR-182-3p hsa-miR-323a-3p hsa-miR-409-5p hsa-miR-9-5p hsa-miR-212-5p
